Curated Gene Ontology annotations of one organism
Evidence codes: ISS sequence or structural similarity

membrane (cellular component, GO:0016020)
- rho (Rhodopsin): located in, ISS

mitochondrial inner membrane (cellular component, GO:0005743)
- mt-cyb (Cytochrome b): located in, ISS

photoreceptor disc membrane (cellular component, GO:0097381)
- rho: located in, ISS

plasma membrane (cellular component, GO:0005886)
- rho: located in, ISS

11-cis retinal binding (molecular function, GO:0005502)
- rho: enables, ISS

G protein-coupled photoreceptor activity (molecular function, GO:0008020)
- rho: enables, ISS

G protein-coupled opsin signaling pathway (biological process, GO:0016056)
- rho: involved in, ISS

absorption of visible light (biological process, GO:0016038)
- rho: involved in, ISS

transducin-mediated opsin signaling pathway (biological process, GO:0141190)
- rho: involved in, ISS

Organism: Mugil cephalus
